CASP9 (Homo sapiens): relations recorded in curated interaction databases

CASP9 interacts with ABL1 (BioGRID/HPRD) [PMID 15657060]; ACTR3 (IntAct/BioGRID) [PMID 31980649]; AKAP12 (IntAct/BioGRID) [PMID 31980649]; AKT1 (HPRD) [PMID 9812896]; APAF1 (BIND/IntAct/DIP/BioGRID/HPRD) [PMID 9390557, 9488720, 9539746, 9878060, 9922454, 10206961 and 16 more]; ARNT (BioGRID) [PMID 11593383]; ATG7 (BioGRID) [PMID 24362031]; BAX (BioGRID) [PMID 15254227]; BCL10 (HPRD) [PMID 10187815]; BCL2L1 (IntAct/BioGRID/HPRD) [PMID 9539746, 25241761]; BCL2L10 (BioGRID/HPRD) [PMID 9878060]; BICD2 (BioGRID) [PMID 28718761]; BIRC2 (IntAct/BioGRID/HPRD) [PMID 9545235, 11084335, 15069192, 16339151, 16701639, 19153467 and 5 more]; BIRC3 (IntAct/BioGRID/HPRD) [PMID 9545235, 15069192, 16339151, 16701639, 21988832, 25241761]; BIRC5 (IntAct/BioGRID/HPRD) [PMID 11024045, 11069302, 25241761]; BIRC6 (BIND/BioGRID/HPRD) [PMID 15200957, 15300255, 15507451]; BIRC7 (IntAct/BioGRID/HPRD) [PMID 11024045, 11084335, 11801603, 25416956, 31515488, 32296183]; BIRC8 (IntAct/BioGRID/HPRD) [PMID 11390657, 25416956, 28514442, 32296183, 33961781]; BRCA1 (BioGRID) [PMID 16322207]; CALCOCO2 (BioGRID) [PMID 33545068]; CAPN2 (HPRD) [PMID 10671558]; CARD8 (IntAct/HPRD) [PMID 11408476]; CASP10 (BioGRID/HPRD) [PMID 8962078]; CASP12 (BioGRID) [PMID 12097332]; CASP3 (IntAct/DIP/BioGRID/HPRD) [PMID 1067155, 11230124, 11242052, 15507451, 15941357, 17437405 and 3 more].
CASP9 interacts with CASP4 (IntAct) [PMID 23516580]; CASP7 (IntAct/DIP/BioGRID) [PMID 18723680]; CASP8 (IntAct/BioGRID) [PMID 8962078, 11832478, 23516580]; CD151 (IntAct) [PMID 23434013]; CFL1 (IntAct/BioGRID) [PMID 31980649]; CRYAB (BioGRID) [PMID 23074197]; CYCS (IntAct/BioGRID/HPRD) [PMID 10206961, 12147322, 25241761]; DCC (IntAct/DIP/BioGRID/HPRD) [PMID 11248093, 16537496, 19721007]; DHFR (IntAct) [PMID 25519916]; DIABLO (HPRD) [PMID 11242052]; DSP (HPRD) [PMID 15500642]; EIF4A1 (IntAct/BioGRID) [PMID 31980649]; ERI3 (IntAct) [PMID 25519916]; GMEB1 (BioGRID/HPRD) [PMID 16497673]; GZMB (HPRD) [PMID 8900201]; HECTD3 (BioGRID) [PMID 28716524]; HIP1 (BioGRID/HPRD) [PMID 16979168]; HMGB1 (IntAct/BioGRID) [PMID 31980649]; HMGB1P1 (IntAct) [PMID 31980649]; HMGN2 (IntAct) [PMID 25519916]; HNRNPH1 (BioGRID) [PMID 26760575]; HPRT1 (IntAct/BioGRID) [PMID 31980649]; HSD17B4 (BioGRID) [PMID 21988832]; HSP90AB2P (IntAct/BioGRID) [PMID 31980649]; HSPB1 (IntAct/BioGRID) [PMID 31980649].
CASP9 interacts with HSPD1 (HPRD) [PMID 11230124]; HTRA4 (IntAct/BioGRID) [PMID 31470122]; ILK (IntAct/HPRD) [PMID 16936772]; JUN (BioGRID) [PMID 23678002]; LMO4 (IntAct) [PMID 25519916]; LYN (HPRD) [PMID 12586738]; MAP2K1 (HPRD) [PMID 12792650]; MAP2K2 (HPRD) [PMID 12792650]; MAPK1 (BioGRID/HPRD) [PMID 12792650]; MAPK3 (HPRD) [PMID 12792650]; MSTO1 (IntAct/BioGRID) [PMID 21988832]; MZB1 (HPRD) [PMID 11350957]; NAIP (BioGRID/HPRD) [PMID 15280366]; NLRP1 (BioGRID/HPRD) [PMID 11076957, 11113115]; NOD1 (BIND/IntAct/BioGRID/HPRD) [PMID 10329646]; OR2C1 (BioGRID) [PMID 31980649]; P4HB (IntAct/BioGRID) [PMID 31980649]; PAIP2 (IntAct) [PMID 23434013]; PRKCZ (HPRD) [PMID 16287866]; PTCH1 (BioGRID) [PMID 25092867]; RB1 (BIND/BioGRID/HPRD) [PMID 15735701]; RNF2 (BioGRID) [PMID 17379327]; RNF34 (BioGRID) [PMID 15069192]; RNPEP (IntAct/BioGRID) [PMID 31980649]; SLFN11 (BioGRID) [PMID 33536335].
CASP9 interacts with SQSTM1 (BioGRID) [PMID 24121507]; SRF (HPRD) [PMID 11387340]; TMED10 (IntAct) [PMID 23434013]; TRIM72 (IntAct/BioGRID) [PMID 31980649]; TRNT1 (IntAct) [PMID 25519916]; VCP (BioGRID) [PMID 23383273]; VIM (HPRD) [PMID 11514563]; XIAP (BIND/IntAct/DIP/BioGRID/HPRD) [PMID 9545235, 11230124, 11242052, 11390657, 11801603, 11927604 and 26 more].
CASP9 is affected by heme (IntAct) [PMID 11406413, 14681455, 14744432, 17377525, 27697150, 28111022]; iron atom (IntAct) [PMID 11406413, 14681455, 14744432, 17377525, 27697150, 28111022].
CASP9 is in a complex with APAF1 (IntAct/CORUM) [PMID 10692394, 11406413, 14681455, 14744432, 16200196, 17377525 and 2 more]; CYCS (IntAct/CORUM) [PMID 10692394, 11406413, 14681455, 14744432, 16200196, 17377525 and 2 more].